# Increased Gamma-Delta T Cell Number MP:0008346

Organism: Mus musculus
Source: Enrichr library MGI Mammalian Phenotype Level 4 2024
Set type: genes associated with a phenotype
Resource: http://www.informatics.jax.org/

Genes (17):
- Ccr9 (C-C motif chemokine receptor 9)
- Arhgef1 (Rho guanine nucleotide exchange factor 1)
- B2m (beta-2 microglobulin)
- Bcl11a (BCL11 transcription factor A)
- Camsap3 (calmodulin regulated spectrin-associated protein family, member 3)
- Cgrrf1 (cell growth regulator with ring finger domain 1)
- Cog6 (component of oligomeric golgi complex 6)
- Cxcr2 (C-X-C motif chemokine receptor 2)
- Fas (Fas cell surface death receptor)
- Gmds (GDP-mannose 4, 6-dehydratase)
- Ikzf1 (IKAROS family zinc finger 1)
- Il17ra (interleukin 17 receptor A)
- Id3 (inhibitor of DNA binding 3)
- Ptcra (pre T cell antigen receptor alpha)
- Rhoh (ras homolog family member H)
- Traf3ip3 (TRAF3 interacting protein 3)
- Zdhhc2 (zinc finger, DHHC domain containing 2)
